Organism: Mus musculus
Source: Mouse Genome Informatics, Mammalian Phenotype annotations of single-gene genotypes

Genes whose perturbation gives this phenotype (3):
- Cd320 (CD320 antigen): Cd320<Gt(CC0426)Wtsi>/Cd320<Gt(CC0426)Wtsi> PMID:23430977
- Hcfc1 (host cell factor C1): Hcfc1<em1Poche>/Y PMID:35013307
- Mmut (methylmalonyl-Coenzyme A mutase): Mmut<em1Cpv>/Mmut<em1Cpv> PMID:34901307; Mmut<em2Cpv>/Mmut<em2Cpv> PMID:34901307

Phenotype: increased circulating methylmalonic acid level
increased concentration in the blood of methylmalonic acid, a dicarboxylic acid that is malonic acid in which one of the methylene hydrogens is substituted by a methyl group
Identifier: MP:0030630
Synonyms: methylmalonic acidaemia; methylmalonic acidemia
Parent terms: is a increased methylmalonic acid level
